Organism: Homo sapiens
Source: ChEA3 tissue library, ovary
Content: genes co-expressed with the factor in samples of this tissue

Co-expressed genes (300):
FOSB, FOS, NR4A1, C3orf36, NPTX2, SLCO2A1, NPY2R, EGR1, HPCAL4, SFRP5, NR5A2, TNFSF11, PLP1, NREP, ARHGAP20, ZFP36, RUNX2, EGR3, SEMA3A, PXYLP1, TCAF1, TMEM200A, UGP2, KLHL4, GLDN,
GARIN4, CITED1, PTGS2, TAB3, FKBP5, TECRL, ZEB2, JUN, GASK1B, KLF6, RP11-217F16.1, TMEM229A, PRKAR2B, SRPX, DPYSL3, SLC46A3, APPL2, RTL9, PORCN, ZFAND5, CD99, IL6ST, SLC6A6, NT5C1A, DHCR24,
FLVCR2, KIF13B, WIPF3, WI2-1896O14.1, CPM, RGL1, SGK1, RP11-364B14.3, RDX, TMEM229B, ACAN, SLC47A1, PPP1R15B, LL0XNC01-37G1.2, SORBS2, AADAC, RP5-1055C14.6, ATP1A1, MFSD6, FNDC4, ZNF275, JCAD, FLRT2, CSDC2, HSPB3,
PRKCH, NOBOX, HSD11B1, EGR4, RP1-229K20.5, FDX1, DCAF12L2, RAPGEF4, MAP3K5, ENTPD6, GREB1, GPC1, GPC6, SPHKAP, PWWP3B, AQP2, C1orf141, ST3GAL4, FHOD3, PLA2G4A, ADAMTS9, LINGO2, FOXO1, C11orf96, SAMHD1,
LRAT, RP11-12D5.2, ALDH3A2, DIRAS3, RP11-1113L8.2, HSD3B2, AMOTL1, GATA6, SEPTIN6, MCL1, ECE1, CTB-50E14.5, BNIP3L, MBOAT4, TGM4, HS2ST1, SRPX2, STAR, RP11-815D16.1, RAB20, NECAB2, MERTK, SMARCA1, PCSK6, RP11-498D10.8,
LCN9, SUN2, TMEM150C, SDK1, MMP19, ACSL4, THBS4, PLEKHH1, ITPR1, DUSP6, ADPRH, CUL4B, BMP3, FUT4, PRKX, PCNX1, CST2, ADORA2BP1, CCDC184, FGFBP2, ZNF189, TMX4, LRRC8C, AC013461.1, ANKRD22,
AOC3, GSTA4, PARM1, SYN1, UBE2FP1, BTG2, RPL17P46, NSG1, CCDC69, TCAF1P1, ELK1, TOX2, WASF1, ELOVL5, RBP1, SOCS3, MRTFA, CMAS, FGF12, MGARP, ME2, PEG3, CSGALNACT1, JUNB, ELAPOR2,
MDFIC, ACSM3, RAB11FIP3, AREG, SMIM3, ACSS1, HSD3BP1, AC110754.3, RP11-809N8.5, DCAF8L2, GATA4, ALAD, HIF1A, SMC6, PRRG1, NUDT16, PTPRN, ARHGEF6, OCRL, MORF4L2, GREB1L, LRRC8A, GRB14, DUSP1, CHST7,
C1QTNF1, KL, ARHGAP6, SMIM14, CRISPLD2, MTMR2, TMEM37, GAPDHP74, RHOU, CTB-16J4.1, LDLR, RPL21P133, HSPG2, WDR44, PSAP, CCDC6, WNK3, ARL6IP1, PKP2, UNC5C, CYP51A1P2, BBS12, LPL, TET3, RP11-446H18.1,
STOM, NCOA1, C5AR1, PER1, CCNL1, TIMP1, ARHGAP31, CRYBG1, IRAK3, MAN1A1, AFF2, ADAMTS1, CHST3, KCNK3, TFE3, ARMCX3, PRKCA, RHOB, AMMECR1, TREM1, RP11-9M16.3, PTPRH, ACE2, GRAMD1B, NDFIP1,
NFIL3, PPP1R15A, MTCO1P39, KLF4, SERINC3, ARHGAP42, PPM1H, SCARB1, TRPC3, TCAF2P1, NPR3, TSPYL4, FKBP11, MPP1, RNF14, CEACAM21, SIMC1, ARFGAP3, NACAD, EAF1, ARL5AP3, INHA, HSD3BP2, FHIP1B, CCBE1,
SEMA6A, SETDB2, PTGES, CMKLR2, PTCD2P2, KIFAP3, CTIF, AASS, ACSS3, CCKBR, LACC1, TAFA2, SERINC1, GK, MTND3P13, ZSWIM5, CHRNA6, PSD3, FAM117B, RPL7P19, CSRNP1, RP11-3B12.4, NELL2, CYP51A1, USP13

Transcription factor: EGR2 (early growth response 2)
